Set: TRIM23
Species: Homo sapiens
Database: Enrichr library Enrichr Submissions TF-Gene Coocurrence
Set type: genes that most often occur with a transcription factor in gene lists submitted by users
Resource: http://amp.pharm.mssm.edu/Enrichr

Genes (299):
ABCA1, ACSL4, ADD3, AFF4, AKAP11, AKAP9, ANKRD12, APC, ARHGAP12, ARHGAP5, ARID4A, ARID4B, ARID5B, ARRDC3, ASNS, ATAD1, ATF2, ATM, ATP1B1, ATP2B1, ATP6V1A, ATRX, AZIN1, BAZ2B, BBX,
BCLAF1, BDP1, BHLHE40, BMPR2, BNIP3L, BRWD1, BTG1, BTG2, CAMSAP2, CAPN7, CCNG2, CCNT2, CDC50A, CDK17, CDKN1A, CDKN1B, CEP350, CHD1, CHD6, CHD9, CHM, CHORDC1, CLASP2, CLCN3, CLK4,
COLEC11, COPS2, CPEB2, CPEB4, CRBN, CREB1, CREBRF, CSDE1, CSNK1A1, CTDSP2, CUL5, CYLD, DBT, DCP2, DDIT4, DDR2, DDX3X, DLC1, DMTF1, DMXL1, DMXL2, DNAJB14, DNAJB4, DPYSL2, DST,
DUSP1, DYNLT3, DZIP3, EDEM3, EEA1, EFNA2, EGR1, EIF4A2, EMC2, EPRS1, ERBIN, ETNK1, FAR1, FBXL3, FBXO3, FBXO32, FCHO2, FEM1C, FNIP1, FOS, FZD9, G3BP2, GCC2, GLS, GPCPD1,
GPI, GPR155, HBP1, HECA, HIPK3, HMGCS1, HNRNPU, HOOK1, HOOK2, HOOK3, HSP90AA1, HSPA13, HSPH1, HYCC2, IL6ST, IREB2, ITFG1, ITGB1, ITM2C, ITPR1, JAK2, JMJD1C, JMY, JUN, KAT2B,
KDM3A, KDM7A, KIF5B, KLF12, KLF9, KLHL24, KLHL28, LCOR, LIFR, LNPEP, LPP, LRIG1, LTN1, LYPLA1, LYSMD3, LYST, MAP1B, MAP4K5, MAT2B, MATR3, MBNL1, MBNL2, MED13, MEF2A, MEF2C,
MIB1, MIER3, MLF2, MORC3, MYCBP2, MYO5A, MYO6, MYO9A, NAMPT, NAP1L1, NBEA, NCKAP1, NCOA3, NEK7, NFAT5, NIPBL, NR1D2, NR3C1, NRIP1, OSBPL8, OXR1, PAFAH1B1, PBRM1, PCM1, PCMTD1,
PCMTD2, PDCD4, PDP1, PDPK1, PGM2L1, PHC3, PHF20L1, PHF3, PHIP, PIGU, PIK3C2A, PIK3CA, PIK3R1, PJA2, PKN1, PKN2, PNPLA8, POLK, POLR1B, POLR1G, PPM1A, PPP1CB, PPP1R12A, PPP3CB, PREPL,
PRKACB, PRKCSH, PRNP, PRP4K, PSD3, PSMC6, PTEN, PTPN4, PUM2, PXDN, RAB11FIP2, RAB18, RAB8B, RANBP2, RAPGEF6, RASA1, RB1CC1, RBM39, RC3H2, REV3L, RHOB, RICTOR, RIF1, RO60, ROCK1,
ROCK2, RORA, RPS6KB1, RRM2B, RSBN1, RSF1, RTN4, SACM1L, SCAMP1, SCOC, SCRN3, SEC23A, SECISBP2L, SERINC1, SERPINB8, SESN1, SGK1, SIRT1, SKIL, SLC25A36, SLC38A2, SLC4A7, SNX13, SNX16, SP3,
SPAG9, SRCAP, STAG2, SYNE1, SYNJ1, TAOK1, TAX1BP1, TBC1D15, TBL1XR1, TCF4, TFRC, TMEM106B, TMF1, TNPO1, TNRC6B, TOGARAM1, TOMM70, TRAF3, TRIM33, TRIM37, TRIP11, TTC14, TTC3, TTC33, TXNIP,
UBE2B, UBE2V2, UBE2W, UBE3A, UBR3, UGCG, USP34, USP47, VPS13A, WNK1, WWP1, XRN1, YME1L1, YOD1, YPEL5, ZBTB11, ZBTB20, ZBTB41, ZFYVE16, ZMAT3, ZMYM2, ZNF148, ZNF292, ZNF638
